# PAPAVERINE

Organism: Homo sapiens
Source: DGIdb

Targets (15):
- ADRA1D (adrenoceptor alpha 1D): NCI
- CBX1 (chromobox 1): DTC
- CREBBP (CREB binding lysine acetyltransferase): DTC
- CYP2C19 (cytochrome P450 family 2 subfamily C member 19): DTC
- CYP2C9 (cytochrome P450 family 2 subfamily C member 9): DTC
- CYP2D6 (cytochrome P450 family 2 subfamily D member 6 (gene/pseudogene)): DTC
- CYP3A4 (cytochrome P450 family 3 subfamily A member 4): DTC
- EHMT2 (euchromatic histone lysine methyltransferase 2): DTC
- NFE2L2 (NFE2 like bZIP transcription factor 2): DTC
- PDE4B (phosphodiesterase 4B): TEND, TdgClinicalTrial
- PDE4D (phosphodiesterase 4D): TTD
- PDE5A (phosphodiesterase 5A): TTD
- PLAU (plasminogen activator, urokinase): NCI
- THPO (thrombopoietin): DTC
- XDH (xanthine dehydrogenase): NCI
